Relations of Homo sapiens STYK1 in curated interaction databases, through Pathway Commons

STYK1 interacts with ACBD3 (IntAct/BioGRID) [PMID 35384245]; ADGRL2 (IntAct/BioGRID) [PMID 35384245]; AHCYL1 (IntAct/BioGRID) [PMID 35384245]; AHCYL2 (IntAct/BioGRID) [PMID 35384245]; AHSG (IntAct/BioGRID) [PMID 35384245]; ALDH3A2 (IntAct/BioGRID) [PMID 32707033, 35384245]; AP3B1 (IntAct/BioGRID) [PMID 35384245]; ARCN1 (IntAct/BioGRID) [PMID 35384245]; ARF4 (IntAct/BioGRID) [PMID 35384245]; ARHGEF10 (IntAct/BioGRID) [PMID 35384245]; ATG14 (BioGRID) [PMID 31696776]; ATP1A1 (IntAct/BioGRID) [PMID 32707033]; ATP2B4 (IntAct/BioGRID) [PMID 35384245]; ATP6V1F (IntAct/BioGRID) [PMID 35384245]; BECN1 (BioGRID) [PMID 31696776]; BSG (IntAct/BioGRID) [PMID 32707033]; CACNG4 (BioGRID) [PMID 33961781]; CALM1 (BioGRID) [PMID 35384245]; CALM2 (IntAct/BioGRID) [PMID 35384245]; CALM3 (BioGRID) [PMID 35384245]; CANX (IntAct/BioGRID) [PMID 32707033]; CBARP (IntAct/BioGRID) [PMID 35384245]; CDC37 (IntAct/BioGRID) [PMID 32707033, 35384245]; CDCA3 (IntAct/BioGRID) [PMID 35384245]; CDK5RAP3 (IntAct/BioGRID) [PMID 35384245].
STYK1 interacts with CKAP4 (IntAct/BioGRID) [PMID 35384245]; CLCC1 (IntAct/BioGRID) [PMID 35384245]; COPA (IntAct/BioGRID) [PMID 35384245]; COPB1 (IntAct/BioGRID) [PMID 35384245]; COPB2 (IntAct/BioGRID) [PMID 35384245]; COPE (IntAct/BioGRID) [PMID 35384245]; CPD (IntAct/BioGRID) [PMID 35384245]; CPNE3 (IntAct/BioGRID) [PMID 35384245]; DBN1 (IntAct/BioGRID) [PMID 32707033]; DDX39A (BioGRID) [PMID 32393512]; DEPDC1B (IntAct/BioGRID) [PMID 35384245]; DGKE (IntAct/BioGRID) [PMID 32707033]; DLG5 (IntAct/BioGRID) [PMID 35384245]; DNAJB4 (IntAct/BioGRID) [PMID 35384245]; DSC2 (IntAct/BioGRID) [PMID 35384245]; DSG2 (IntAct/BioGRID) [PMID 32707033, 35384245]; DST (IntAct/BioGRID) [PMID 35384245]; DUXAP9 (BioGRID) [PMID 30515972]; EHBP1 (IntAct/BioGRID) [PMID 35384245]; EMD (IntAct/BioGRID) [PMID 35384245]; EPHA2 (IntAct/BioGRID) [PMID 35384245]; ERBB2 (BioGRID) [PMID 30898150]; ERBIN (IntAct/BioGRID) [PMID 35384245]; ERLIN2 (IntAct/BioGRID) [PMID 35384245]; ESYT1 (IntAct/BioGRID) [PMID 35384245].
STYK1 interacts with FAM171A1 (IntAct/BioGRID) [PMID 35384245]; FAM171A2 (IntAct/BioGRID) [PMID 35384245]; FANCD2 (IntAct/BioGRID) [PMID 32707033]; FAS (BioGRID) [PMID 33961781]; FTSJ1 (IntAct/BioGRID) [PMID 35384245]; GAB1 (IntAct/BioGRID) [PMID 35384245]; GOPC (IntAct/BioGRID) [PMID 35384245]; GORASP2 (IntAct/BioGRID) [PMID 35384245]; GRAMD1A (IntAct/BioGRID) [PMID 32707033, 35384245]; GRAMD1B (IntAct/BioGRID) [PMID 35384245]; GRAMD2B (IntAct/BioGRID) [PMID 35384245]; GRB2 (IntAct/BioGRID) [PMID 35384245]; GSK3B (IntAct) [PMID 23010592]; HEATR1 (IntAct/BioGRID) [PMID 32707033]; HGS (IntAct/BioGRID) [PMID 35384245]; HIF1AN (BioGRID) [PMID 33961781]; HSP90AA1 (IntAct/BioGRID) [PMID 22939624, 32707033, 35384245]; HSP90AA5P (BioGRID) [PMID 33961781]; HSP90AB1 (IntAct/BioGRID) [PMID 22939624, 32707033, 35384245]; HSP90AB4P (BioGRID) [PMID 33961781]; HSPA1A (BioGRID) [PMID 35384245]; HSPA1B (BioGRID) [PMID 35384245]; HSPA7 (BioGRID) [PMID 35384245]; INPP5F (IntAct/BioGRID) [PMID 35384245]; JPH1 (IntAct/BioGRID) [PMID 35384245].
STYK1 interacts with JUP (IntAct/BioGRID) [PMID 35384245]; KIDINS220 (IntAct/BioGRID) [PMID 35384245]; LEMD3 (IntAct/BioGRID) [PMID 35384245]; LPCAT1 (IntAct/BioGRID) [PMID 32707033]; LRBA (IntAct/BioGRID) [PMID 35384245]; LRRC49 (IntAct/BioGRID) [PMID 35384245]; MAP4K4 (IntAct/BioGRID) [PMID 35384245]; MARK2 (IntAct/BioGRID) [PMID 35384245]; MARK3 (IntAct/BioGRID) [PMID 35384245]; MDH1B (IntAct/BioGRID) [PMID 35384245]; MGME1 (BioGRID) [PMID 33961781]; MYO1B (IntAct/BioGRID) [PMID 35384245]; MYO1C (IntAct/BioGRID) [PMID 35384245]; MYO1D (IntAct/BioGRID) [PMID 35384245]; MYO1F (BioGRID) [PMID 33961781]; NBEA (IntAct/BioGRID) [PMID 35384245]; NDUFA4 (IntAct/BioGRID) [PMID 35384245]; NISCH (IntAct/BioGRID) [PMID 35384245]; NOTCH2 (IntAct/BioGRID) [PMID 35384245]; NRBF2 (BioGRID) [PMID 31696776]; NUP155 (IntAct/BioGRID) [PMID 35384245]; NUP205 (IntAct/BioGRID) [PMID 32707033]; OCLN (IntAct/BioGRID) [PMID 35384245]; PDXDC1 (IntAct/BioGRID) [PMID 35384245]; PFKP (IntAct/BioGRID) [PMID 35384245].
STYK1 interacts with PGRMC2 (IntAct/BioGRID) [PMID 35384245]; PICALM (IntAct/BioGRID) [PMID 35384245]; PIK3C3 (BioGRID) [PMID 31696776]; PIK3R1 (IntAct/BioGRID) [PMID 35384245]; PIK3R2 (IntAct/BioGRID) [PMID 35384245]; PIK3R4 (BioGRID) [PMID 31696776]; PLEKHA1 (IntAct/BioGRID) [PMID 35384245]; PLEKHA5 (IntAct/BioGRID) [PMID 35384245]; PRKDC (IntAct/BioGRID) [PMID 32707033]; PTPN1 (IntAct/BioGRID) [PMID 35384245]; PTPN11 (IntAct/BioGRID) [PMID 35384245]; PTPN13 (IntAct/BioGRID) [PMID 35384245]; RAB11FIP5 (IntAct/BioGRID) [PMID 35384245]; RACK1 (BioGRID) [PMID 31696776]; RALGAPA1 (IntAct/BioGRID) [PMID 35384245]; RICTOR (IntAct/BioGRID) [PMID 35384245]; RNF185 (BioGRID) [PMID 33961781]; SCAMP1 (IntAct/BioGRID) [PMID 35384245]; SCRIB (IntAct/BioGRID) [PMID 35384245]; SCYL3 (IntAct/BioGRID) [PMID 35384245]; SEC23A (IntAct/BioGRID) [PMID 35384245]; SEC23B (IntAct/BioGRID) [PMID 35384245]; SEC24A (IntAct/BioGRID) [PMID 35384245]; SEC24B (IntAct/BioGRID) [PMID 35384245]; SEC61A1 (IntAct/BioGRID) [PMID 32707033].
STYK1 interacts with SENP1 (BioGRID) [PMID 33961781]; SLC1A5 (IntAct/BioGRID) [PMID 35384245]; SLC38A1 (IntAct/BioGRID) [PMID 35384245]; SLC39A14 (IntAct/BioGRID) [PMID 35384245]; SLC39A7 (IntAct/BioGRID) [PMID 35384245]; SLC3A2 (IntAct/BioGRID) [PMID 35384245]; SLC4A7 (IntAct/BioGRID) [PMID 35384245]; SLC6A15 (IntAct/BioGRID) [PMID 35384245]; SMPD4 (IntAct/BioGRID) [PMID 32707033]; SPAG9 (BioGRID) [PMID 33961781]; SPRY4 (IntAct/BioGRID) [PMID 35384245]; SRPRA (IntAct/BioGRID) [PMID 35384245]; STIM1 (IntAct/BioGRID) [PMID 35384245]; SUGT1 (IntAct/BioGRID) [PMID 32707033]; SUMO1P1 (IntAct/BioGRID) [PMID 35384245]; TANC1 (IntAct/BioGRID) [PMID 35384245]; TBC1D5 (IntAct/BioGRID) [PMID 35384245]; TMEM106B (IntAct/BioGRID) [PMID 35384245]; TMEM106C (IntAct/BioGRID) [PMID 32707033]; TMEM165 (IntAct/BioGRID) [PMID 32707033]; TMEM201 (IntAct/BioGRID) [PMID 32707033]; TMEM259 (IntAct/BioGRID) [PMID 32707033, 33961781, 35384245]; TMEM41B (IntAct/BioGRID) [PMID 32707033]; TNIK (IntAct/BioGRID) [PMID 35384245]; UBIAD1 (IntAct/BioGRID) [PMID 35384245].
STYK1 interacts with ULK1 (BioGRID) [PMID 31696776]; UNC5B (IntAct/BioGRID) [PMID 35384245]; USP6NL (IntAct/BioGRID) [PMID 35384245]; VAMP3 (IntAct/BioGRID) [PMID 35384245]; VANGL1 (IntAct/BioGRID) [PMID 35384245]; VAPB (IntAct/BioGRID) [PMID 35384245]; VPS13B (IntAct/BioGRID) [PMID 35384245]; VPS45 (IntAct/BioGRID) [PMID 35384245]; WDR6 (IntAct/BioGRID) [PMID 35384245]; WLS (IntAct/BioGRID) [PMID 32707033]; WWOX (IntAct/BioGRID) [PMID 35384245]; XPO1 (IntAct/BioGRID) [PMID 32707033]; ZDHHC5 (IntAct/BioGRID) [PMID 35384245]; ZFYVE9 (IntAct/BioGRID) [PMID 35384245]; ZNF561 (IntAct/BioGRID) [PMID 35384245].